Cell type: Mesothelial adipocyte, Adipose tissue
Species: Mus musculus
Database: CellMarker 2.0
Papers: Single-cell analysis of human adipose tissue identifies depot and disease specific cell types. Nature metabolism 2020 (PMID 32066997)
Tissue: Adipose tissue
Condition: normal

Marker genes (2):
- Upk3b (uroplakin 3B): experiment (PMID 32066997)
- Wt1 (WT1 transcription factor): experiment (PMID 32066997)
